# endonucleolytic cleavage involved in tRNA processing (GO:1905267)

Organism: Homo sapiens
Source: miEAA, GO Annotations indirect mature

microRNAs (16):
hsa-miR-4446-5p hsa-miR-3613-3p hsa-miR-524-5p hsa-miR-520d-5p hsa-miR-30a-5p hsa-miR-211-5p hsa-miR-4511 hsa-miR-3658 hsa-miR-5006-3p hsa-miR-1-3p hsa-miR-548b-3p hsa-miR-623 hsa-miR-4282 hsa-miR-4755-5p hsa-miR-6832-3p hsa-miR-204-5p
